Gene class: Cell line expression cluster 6: Leukemia - Signal transduction
Species: Homo sapiens
Database: Human Protein Atlas

Genes (196):
ABHD15, ABHD17B, ADGRF3, AEBP1, ALKAL2, ARHGAP19, ARL11, ARL9, ARRDC2, ARRDC5, ASCL3, AUTS2, BAHCC1, BCR, BEND5, C17orf67, C21orf58, CALML6, CCDC42, CCND3, CCNJ, CD19, CDCA7, CDK9, CEP68,
CFAP410, CFAP73, CHST15, CHST6, CIAO3, CLEC20A, CMTM2, CMTM8, CORO6, CPNE2, CRADD, CRLF2, CTC1, DAGLB, DENND3, DGKD, DIRAS1, DNAH1, DNTT, DOK3, DRAXIN, DRICH1, DYRK3, EBF1, EDEM1,
EIPR1, ELFN1, ENSG00000261793, ENSG00000284773, ERG, FAM180B, FBXW7, FGF6, FPGS, FRMD4B, GAB1, GABRA4, GARIN6, GLT1D1, GNG7, GP5, GRID2IP, GRK2, GZMK, HIVEP2, HPS4, ICOSLG, IGHV1-58, IGHV1-69-2, IGHV3-15,
IGKV1OR2-108, IGLV5-52, IL12RB2, IL7R, INSR, IRAG2, KCNA5, KCNK12, KCNMB1, KCNMB3, KLHL33, LAT2, LCN8, LEF1, LEMD3, LINGO3, LPAR6, LPIN2, LRRC14B, LRRC3B, LRRC4, LRRC8C, MAP3K1, MDM2, MEF2A,
MEF2C, MEGF11, MILR1, MROH8, MSH6, MSI2, MT1H, MT1X, MTCL1, MYB, MYLK3, NEURL1B, NGLY1, NRF1, NRG3, ODC1, OPALIN, OR2B8, PAN3, PARP1, PAX5, PHACTR3, PHLPP1, PIK3CD, PLEKHG4B,
PPP1R18, PPP3CC, PRKCE, PRR23E, PRR29, PTGDR, PTH2, RAG1, RAG2, RASD1, RASGRP2, RCBTB1, RCSD1, RIMBP3, RNASEL, RNF103-CHMP3, RORB, RPS4Y2, RUNX1, S1PR4, SCML2, SEMA6C, SH2D3C, SH2D4B, SHANK1,
SLAIN1, SLC35E3, SLFN11, SOCS2, SRRD, SSBP2, STK38, SUN2, SYNE3, TASL, TBC1D14, TBX6, TEC, TIAM2, TLE4, TMEM236, TNNI3K, TOP2B, TRAV10, TRAV27, TRIM74, TRPC5OS, TTC24, TTC7A, TTF1,
TUNAR, UBASH3B, UHRF1, UNC5D, VAT1L, VIPR2, VPREB3, VPS35, WNT16, XYLT1, YPEL1, ZBED3, ZC4H2, ZNF184, ZNF22, ZNF554, ZNF608, ZNF618, ZNF70, ZPBP, ZSCAN2
